Organism: Caenorhabditis elegans
Source: WormEnrichr library GO Biological Process GeneRIF
Set type: genes linked to the term through PubMed papers that mention both

Genes (98):
elt-7, cut-1, tbx-2, spon-1, rack-1, sax-3, mex-5, pop-1, med-2, rhgf-2, par-4, unc-40, med-1, mel-11, mom-2, lim-6, pac-1, lsy-6, hlh-8, pax-3, eya-1, cpna-1, ceh-13, vang-1, vab-3,
sys-1, skn-1, egg-4, egg-5, cyd-1, plx-2, mig-5, hbl-1, plk-1, pxn-1, unc-130, ced-10, nmy-1, dsh-2, fmi-1, let-502, lgl-1, tbx-8, strd-1, ptp-3, cyb-2.1, cul-2, par-3, vab-1, unc-129,
par-2, hlh-14, par-6, fozi-1, cdk-1, mex-6, plk-2, vab-10, tbx-9, ect-2, wrk-1, cdc-37, zyg-11, crml-1, ceh-16, egl-15, ahr-1, wrn-1, cut-6, tbx-35, mls-2, cwn-1, apl-1, glp-1, ceh-34,
unc-73, pam-1, elt-2, ref-1, ten-1, pps-1, cyb-2.2, pos-1, nhr-40, csp-1, nmy-2, mig-2, pmr-1, gpa-16, cdc-42, sma-9, wrm-1, unc-45, pad-2, ubc-9, ina-1, lin-12, mig-21

Gene list: embryonic body morphogenesis (GO:0010172)
